ZNF580 (zinc finger protein 580)
Homo sapiens, ChEA3 tissue library, pancreas

Content: genes co-expressed with the factor in samples of this tissue

Co-expressed genes (300):
ATP5F1D, SCAND1, NICOL1, MAP1LC3A, MRPL41, MZT2B, NDUFA3, COMTD1, RAB24, MIF, PIN1, PPP1R35, LIN7B, TPGS1, KRT10, FBXL15, PCSK1N, CST3, NT5C, BBLN, ID1, GADD45GIP1, RTL8A, ARL6IP4, ZNF524,
TMEM160, CCDC12, TRIR, PHPT1, TGFBR3L, FAAP20, RNASEK, SSBP4, PTRH1, TCEA2, NDUFA11, B3GAT3, LMO1, SSR4, RTL8C, MCRIP1, SDF2L1, GCGR, NDUFS7, SDHAF1, CHLSN, COX7A1, DDRGK1, SELENOW, TRAPPC5,
MZT2A, SMIM29, TMEM61, GADD45G, SMARCD3, CCDC124, GPX4, EGFL7, CCR10, INAFM1, NDUFB7, C19orf81, REX1BD, DNLZ, CEBPD, SELENOM, JUNB, NME3, TECR, PEMT, B3GNT8, CLDN3, RPL21P122, ABHD14A, SYNE4,
CD14, MICOS13, PAXX, HINT2, OXLD1, COPE, RAB26, NDUFAF3, TMEM238, HSD11B1L, CD72, SSNA1, NDUFC1, C2CD4B, DPP7, RP11-599B13.6, RABAC1, CH17-472G23.2, ARF5, CCS, ZNF428, METRN, AGPAT2, TZMP1, COX17,
TMEM205, SAMD11, NDUFAF8, SNCB, CUTA, CISD3, PGLS, DNAJC30, NCBP2AS2, ROMO1, SOCS1, CRIP2, TSR3, RASD1, SMIM22, MAGIX, ANKRD65, C8orf82, TBCB, MIEN1, AC241585.1, PRAF2, STUB1, KRTCAP2, GNPTG,
SDR39U1, PDLIM4, HAGH, ARL16, CCDC107, DPM3, RTL8B, ARL4D, TNFRSF12A, HEBP2, MBLAC1, LRRC24, CALY, DGCR6L, COX5B, ZFAND2B, ANTKMT, RP11-545G3.2, RPP21, NUDT14, RNF126, NDUFA13, TIMM17B, CDC34, THAP7,
NUPR2, CHMP2A, AC079150.2, METTL26, IFI27L2, OXT, SRRM3, COPS9, CRB3, SELENOH, MMP24OS, TSTD1, SCN1B, TMPRSS6, B9D2, C21orf58, MRPL23, NPM2, DIPK1B, TMEM37, POMC, CIB1, ECI1, AC018755.16, RP11-208G20.2,
ING2, TMA7, NSUN5P2, B3GALT4, ZNHIT1, HSD17B14, C1QL1, FAM89B, CHCHD5, OLIG1, TUSC2, TMUB1, MCRIP2, DNPH1, TRPT1, MRPL53, NDUFA7, ELOF1, MNX1, PRDX5, COX6C, PET100, FXYD2, CHST8, USE1,
FAM174C, OCEL1, DUSP28, RPS19BP1, LTC4S, ATP6V0B, ZNF446, SURF2, NUDT22, FKBP2, PEX39, RAB4B, ZDHHC12, AC007325.4, GPS2, NDUFB4, ANKRD39, ALKBH7, RHBDD3, AVP, C19orf53, HSBP1L1, RAB11B, ZNF706, RHBDD2,
LAMTOR4, UQCR11, MRPL34, PMF1, PRR7, C1orf35, KISS1R, A1BG, F12, TCEAL3, LINC00674, ALKBH6, ATP5IF1, C1orf122, GUK1, RIPPLY2, DOHH, BAD, ARSA, POLR2I, TAMALIN, NOL3, DCTN3, RBP1, DNAJC4,
JTB, PEX16, TMEM222, UBL5, NDUFB2, COX6A1, CYB561D2, CXXC5, ZNF775, TECRP1, SERF2, C6orf136, AOPEP, C18orf32, NPPC, JOSD2, PKIG, UQCR10, RTBDN, CTA-292E10.7, CLPP, KRTCAP3, MPG, PEX11G, CATSPERQ,
SF3B5, EXOSC4, COA3, TAF10, RBP4, AC245100.1, FAM27B, DPM2, TUSC1, NDUFS8, CTD-2192J16.22, AURKAIP1, DBP, STX16-NPEPL1, MRPL54, ARL2, ENDOG, LAGE3, UBE2J2, NDUFB8, NLRP1, ZNHIT2, ECRG4, TFPT, C19orf73
